GO term: negative regulation of interleukin-18 production
Species: Rattus norvegicus
Database: Gene Ontology annotations
Description: Any process that stops, prevents, or reduces the frequency, rate, or extent of interleukin-18 production.
Identifier: GO:0032701
Synonyms: down regulation of interleukin-18 production; down-regulation of interleukin-18 production; downregulation of interleukin-18 production; negative regulation of IL-18 production
Parent terms: is a negative regulation of cytokine production; is a regulation of interleukin-18 production
Regulates: negatively regulates interleukin-18 production
Aspect: biological process
Evidence codes: IEA electronic annotation; IMP mutant phenotype; ISO sequence orthology

Genes annotated directly (4):
- Cd84 (CD84 molecule): involved in, IEA; ISO
- Mir411 (microRNA 411): involved in, ISO
- Nod2 (nucleotide-binding oligomerization domain containing 2): acts upstream of or within, ISO
- Mir223 (microRNA 223): involved in, IMP PMID:31237865
